Organism: Homo sapiens
Source: ChEA3 tissue library, upper GI
Content: genes co-expressed with the factor in samples of this tissue

Co-expressed genes (300):
GRHL3, LYPD3, GRHL1, NECTIN4, PGLYRP4, PPP1R13L, RELCH, GBP6, DSC2, CRYBG1, A2ML1, ATP13A4, BARX2, BTBD10P2, IL36R, SERPINB13, TMPRSS11A, DSG1, PPL, GPR87, ADH7, POF1B, EHF, S100A14, EVPL,
IL1RN, MPZL2, EPS8L1, IVL, NCCRP1, TRIM29, FHIP1A, PCP4L1, TACSTD2, CRYBG2, ADGRF4, LTB4R2, PRRG4, CA12, RAB25, SCEL, TMEM154, RAPGEFL1, AQP3, PLEKHM1, DSC3, DSG3, TGM3, RAB10, ANXA1,
SPINK5, TGM1, EPHX3, TMPRSS11D, ABLIM1, SUSD4, GJB6, KRT78, CAPN14, GLTP, MUC21, RHOV, RHCG, ARHGEF35, EMP1, B3GNT8, PGLYRP3, FAM3D, IKZF2, TMPRSS11E, AC026369.1, AC009303.3, RP11-416L21.2, DIO2, AC073464.4,
AC083875.2, PRDM1, CTC-287O8.1, NIBAN2, KRT13, CERS3, SULT2B1, MAL, SCNN1B, KNOP1P5, KLK11, CAST, CSTB, CEACAM1, ERMP1, NOD2, SERPINB1, COX6CP3, ABCA5, RP11-444J21.2, DENND2D, TTC22, PAX1, PADI1, EPGN,
RP11-63P12.2, HMGB1P26, PTK6, KRT4, PRSS27, TTC9, CWH43, GJB2, HOPX, DOCK9, GPNMB, CLCA4, GGT6, GRB7, ALS2CL, ZNF750, ARAP2, CTC-448F2.6, RP11-421N8.1, SERPINB11, RP11-426L16.10, CTB-79E8.3, PRKCH, ARHGAP32, SBSN,
CRNN, S100A9, SLC6A1, TMPRSS11B, KRT18P27, ENDOU, CAMSAP3, XG, DENND2C, H4C13, PERP, DUOX1, MID2, AFDN, SPRR2A, MAST4, TIAM1, MXD1, VSIG10L, TFAP2B, TMEM165, CSTA, LGALS7B, S100A16, SGCG,
DSP, KLF5, FAM135A, PLEKHN1, S100A2, FABP5, KRT32, LGALS3, CNFN, COMTD1, KRT15, ARHGAP40, KLK13, CNGB3, CLCA2, CYSRT1, SEMA4B, PDLIM5, S100A11, CYP4F35P, C6orf132, NHERF1, MAB21L4, GNA15, IL36A,
VAV3, EPHA2, WNK1, TMEM79, ZNF812P, NEBL, RP11-757O6.6, NLRX1, MAP3K6, DUOXA1, DDX3P1, UPK3B, SYTL1, RARG, PGM2, ZNF185, TACC2, PAX9, GYS2, ROPN1L, EPHA1, PNLIPRP3, CEACAM7, SDC1, RP3-348I23.3,
PLD1, MREG, SACK1B, LNX1, EVPLL, AC012354.8, ECM1, HBS1L, TMPRSS4, ERO1A, FAT2, RP11-241F15.3, GPR15LG, BCAP31P1, CRISP3, RP1-168P16.3, POLR2MP1, KRT18P10, XKRX, AC010091.1, PKP1, SLK, LSM3P4, ZDHHC13, ABTB3,
EFL1P1, ITPRIP, CTNND1, FETUB, GNA14, NECTIN1, C15orf62, UGT1A7, DSG4, S100A8, PATJ, RP13-177J6.3, UPK3BL1, TMPRSS11BNL, SERPINB3, PTPN13, GABRR1, ZBTB7C, SRPX2, LYNX1, RP1-20N18.4, SPRR3, SORT1, ADAM3B, PALMD,
ANP32CP, AC145212.2, SLC30A9, SERPINB12, IL20RB, MPZL3, EPN3, CIMIP6, TNPO1P3, PROM2, RPS20P1, CTD-2021A8.2, IL36B, STRN, PLEKHA7, SLC16A7, ABLIM3, SERPINB2, ALOX15B, SYT8, AIF1L, TMPRSS11GP, SDR16C5, PLEKHG6, KLK10,
ANKRD20A5P, RAB5A, KRT6B, BCAP31P2, BNIP3P39, KRT8P37, ARHGAP27, KIAA1217, CNOT12, CLIP4, TJP1, SPRR1A, TMPRSS13, ASPG, ABHD5, CD24, TPRG1, SPTBN2, CLTB, PDZD2, EPS8L2, PGD, MUC15, RP11-82O19.2, MTSS1

Transcription factor: KLF8 (KLF transcription factor 8)
